Organism: Homo sapiens
Source: Enrichr library Rummagene signatures
Set type: gene sets mined from supplementary tables of open-access papers
Resource: https://rummagene.com/

Labelled up (220):
ACAT1, ANXA1, ASPM, ATP5F1C, ATP5ME, ATP5MG, ATP5MGL, ATP5MJ, ATP5MK, ATP5PB, ATP5PF, ATP5PO, BCL2A1, BIRC5, CCDC167, CCNB1, CCNB2, CCNE2, CCT2, CD3D, CD52, CD70, CDC20, CDCA5, CDCA7,
CDKN3, CENPF, CEP55, CKS1B, CKS2, COMMD3, COMMD6, COMMD8, COPS4, COQ5, COX6A1, COX6C, COX7A2, COX7A2P2, COX7B, COX7C, COXFA4, CSTA, DBI, DLGAP5, DPY30, EAF2, EEF1B2, EEF1E1, ERH,
FABP5, FABP5P3, GADD45GIP1, GIMAP7, GINS2, GLDC, GPR171, GZMA, HAT1, HAUS1, HIKESHI, HINT1, HMGB2, HMMR, HP, HPR, HSP90AA1, HSP90AA4P, HSPE1, IAH1, IFI27, IFI27L1, IFI27L2, IFNG, IGLL1,
IGLL5, JCHAIN, KIF11, KIF4A, KIF4B, KLRC4-KLRK1, KLRK1, LSM1, LSM3, LSM7, MDH1, MKI67, MRPL1, MRPL13, MRPL14, MRPL22, MRPL27, MRPL3, MRPL36, MRPL40, MRPL47, MRPS22, MYBL2, MYL6, MZB1,
MZT2A, MZT2B, NAA38, NCAPG, NDUFA1, NDUFA2, NDUFA6, NDUFAF8, NDUFB2, NDUFB3, NDUFS3, NDUFS4, NDUFS5, NFXL1, NME1, NPDC1, NPTX1, NSMCE2, NTAN1, NUSAP1, OSTC, PARK7, PCLAF, PFDN4, PFDN5,
PHF5A, PHLDA3, POLE4, POLR2K, PPA1, PPIA, PSMA2, PSMA6, PSMC2, PTRHD1, RAN, RBX1, RETN, RIOK2, ROMO1, RPL11, RPL17, RPL21, RPL23, RPL24, RPL26, RPL26L1, RPL27, RPL27A, RPL31,
RPL34, RPL35A, RPL36A, RPL39, RPL6, RPL7, RPL9, RPS10, RPS15A, RPS17, RPS18, RPS21, RPS24, RPS27, RPS27A, RPS27L, RPS29, RPS3A, RPS7, RPS9, RRM2, RSL24D1, RWDD1, S100A8, SARNP,
SEC11C, SELENOK, SERF2, SERPINB10, SF3B6, SH2D1A, SMIM30, SNRPD2, SNRPE, SNRPF, SNRPG, SNRPGP15, SRP14, SS18L2, STX8, SUB1, TACSTD2, TIMM8B, TK1, TMA7, TMA7B, TMCO1, TMEM126A, TMEM256, TNFRSF17,
TOMM5, TOMM6, TOMM7, TOP2A, TPT1, TPT1P8, TPX2, TXN, TXNDC17, TXNDC5, TXNDC9, TYMS, UBL5, UQCR11, UQCRB, UQCRH, UQCRHL, UQCRQ, ZCCHC17, ZWINT

Set: PMC9153011-advancesADV2021005360-suppl1.xlsx-DKC1-FDR 0 05 UP N 259
Study: PMC9153011
